# Autoimmune gastritis

Organism: Homo sapiens
Source: DisGeNET, all sources
Class: Disease or Syndrome

Score below 0.1, mostly text-mined (28):
ATP12A, GAST, TPO, ATP4A, CSF2, DLX3, GEM, CBLIF, GLUL, HLA-DRB1, IL2RA, IL4, IL10, IDO1, ISG20, KIR2DS1, KIR3DL1, KIR3DL2, MLN, TCN2, TRBV20OR9-2, TDO2, FLVCR1, SLC30A10, DBA2,
RBM45, HT, SLC30A8

UMLS: C3887639
